Organism: Gallus gallus
Source: miEAA, miRBase Seed family mature

microRNAs (1):
gga-miR-205c-5p

microRNA set: CUUCACU
